KIAA0895L
Homo sapiens, miEAA, miRTarBase mature

microRNAs (47):
- hsa-miR-1249-5p
- hsa-miR-1296-3p
- hsa-miR-15b-3p
- hsa-miR-185-3p
- hsa-miR-204-3p
- hsa-miR-2110
- hsa-miR-2467-3p
- hsa-miR-3151-5p
- hsa-miR-3153
- hsa-miR-4271
- hsa-miR-4283
- hsa-miR-4297
- hsa-miR-4302
- hsa-miR-4481
- hsa-miR-4489
- hsa-miR-4492
- hsa-miR-4498
- hsa-miR-4505
- hsa-miR-4506
- hsa-miR-4510
- hsa-miR-4646-5p
- hsa-miR-4668-5p
- hsa-miR-4725-3p
- hsa-miR-4745-5p
- hsa-miR-491-5p
- hsa-miR-5001-5p
- hsa-miR-503-5p
- hsa-miR-5094
- hsa-miR-5187-3p
- hsa-miR-5581-5p
- hsa-miR-574-5p
- hsa-miR-5787
- hsa-miR-6127
- hsa-miR-6129
- hsa-miR-6130
- hsa-miR-6133
- hsa-miR-6515-5p
- hsa-miR-6733-3p
- hsa-miR-6733-5p
- hsa-miR-6739-5p
- hsa-miR-6780b-5p
- hsa-miR-6797-5p
- hsa-miR-6867-5p
- hsa-miR-6871-5p
- hsa-miR-762
- hsa-miR-7847-3p
- hsa-miR-922
